# T55-Gastrocnemius Female 2W

Organism: Rattus norvegicus
Source: Enrichr library MoTrPAC 2023
Set type: genes responding to endurance training in rat tissues
Resource: https://motrpac-data.org/

Down-regulated or lower (5):
- Cpne1 (copine 1)
- Egr1 (early growth response 1)
- Hdac6 (histone deacetylase 6)
- LOC108348081
- Sccpdh (saccharopine dehydrogenase (putative))
